GO term: cytoplasmic side of membrane
Species: Gallus gallus
Database: Gene Ontology annotations
Description: The leaflet of a membrane that faces the cytoplasm, including any protein embedded in, attached to, or peripherally associated with it.
Identifier: GO:0098562
Parent terms: is a side of membrane
Child terms with annotated genes: cytoplasmic side of plasma membrane (106); cytoplasmic side of endosome membrane (6); cytoplasmic side of mitochondrial outer membrane (7); cytoplasmic side of transport vesicle membrane (1); cytoplasmic side of Golgi membrane (1); cytoplasmic side of endoplasmic reticulum membrane (18); cytoplasmic side of lysosomal membrane (5); cytoplasmic side of trans-Golgi network membrane (3)
Aspect: cellular component
Evidence codes: IEA electronic annotation

Genes annotated directly (1):
- RASAL3 (RAS protein activator like 3): located in, IEA

Further genes annotated to more specific terms (141):
GNG4, GNG2, RGS13, CYTH1, GNAL, GNAT1, RGS16, GNG12, TIRAP, PTPN7, GNA12, GCK, GNAT3, HTRA2, SQLE, STAC, GNG7, GNG13, GNB5, BAIAP2, AJAP1, DLG1, ESYT3, ARF1, PRMT1,
RACGAP1, CERS2, SNX18, JAK3, LDLRAP1, RGS20, PTPN22, ALG2, GNAT2, SYAP1, HK2, HID1, FER, FAM105A, HK3, GNG11, ATP2C2, TRAF5, NPC1, CHMP4B, PTPN3, ASPSCR1, CDIP1, S100A6, SPPL2C,
HCK, RGS5, JAK2, ANK1, HM13, KAT2A, RGS1, GNA13, CYLD, ALG5, TGM3, TRAF2, FDFT1, CERK, LOC107054634, PLCD3, GNAZ, QTRT2, IQCE, GNAI1, GNA14, GM2A, GNAO1, GNA11, MYO1F,
RASA3, PLCD4, CHMP7, KCNAB1, LITAF, ALG13, RGS18, GRK2, PTPN4, AP4B1, GNB4, NPHS2, SPTLC1, C2CD2L, A0A8V0YAN8, ACP1, MICALL1, TRAF6, TH, GNB1, GNGT2, SPPL2A, LRRK2, RGS4, NCF1C,
SLC4A1, MYH9, SAMD10, BECN1, MYD88, JAK1, CDH1, BORCS5, RGS19, CGAS, GNAQ, ITPR3, GNG10, MYH10, ALG14, GNAI3, GNG5, FES, LOC107050760, GNAS, RAB21, PGM5, RGS17, GNB3, SOCS3,
CERS1, GNAI2, PI4KB, CHMP4C, RPL27, FARP1, EPM2A, PLCD1, FERMT2, KDSR, SNX5, PTPN1, OSBPL2, PTEN, RGS8, PITPNM2
